Organism: Xenopus tropicalis
Source: Gene Ontology annotations
Aspect: biological process
Evidence codes: IBA biological aspect of ancestor

Genes annotated directly (1):
- insc (INSC, spindle orientation adaptor protein): involved in, IBA

GO term: regulation of asymmetric cell division
Any process that modulates the frequency, rate or extent of asymmetric cell division.
Identifier: GO:0009786
Parent terms: is a regulation of cell division
Regulates: regulates asymmetric cell division
